Organism: Homo sapiens
Source: miEAA, NPInter mature

microRNAs (9):
hsa-miR-141-3p, hsa-miR-200a-5p, hsa-miR-25-3p, hsa-miR-363-5p, hsa-miR-367-3p, hsa-miR-379-3p, hsa-miR-494-3p, hsa-miR-92a-1-5p, hsa-miR-92b-3p

microRNA set: SLC25A3P2
